Organism: Sus scrofa
Source: Gene Ontology annotations
Aspect: biological process
Evidence codes: IBA biological aspect of ancestor; IEA electronic annotation; IMP mutant phenotype; ISS sequence or structural similarity

Genes annotated directly (5):
- FGG (fibrinogen gamma chain): involved in, IEA
- F2R (coagulation factor II thrombin receptor): involved in, ISS; IEA
- HRH2 (histamine receptor H2): involved in, IEA
- HRH1 (histamine receptor H1): involved in, IEA
- F2RL1 (F2R like trypsin receptor 1): involved in, IMP PMID:24506284

Genes annotated directly: involved in, IBA (7):
- ADRA1D (adrenoceptor alpha 1D)
- AVP (vasopressin)
- AVPR1A (vasopressin receptor 1A)
- AVPR1B (vasopressin receptor 1B)
- AVPR2 (vasopressin receptor 2)
- OXTR (oxytocin receptor)
- TBXA2R (thromboxane A2 receptor)

Further genes annotated to more specific terms (1):
MYLK

GO term: positive regulation of vasoconstriction
Any process that activates or increases the frequency, rate or extent of vasoconstriction.
Identifier: GO:0045907
Synonyms: up regulation of vasoconstriction; up-regulation of vasoconstriction; upregulation of vasoconstriction
Parent terms: is a regulation of vasoconstriction; is a positive regulation of multicellular organismal process
Regulates: positively regulates vasoconstriction
Child terms with annotated genes: positive regulation of vascular associated smooth muscle contraction (1)
